# CDP metabolic process

Organism: Candidozyma auris
Source: Gene Ontology annotations
Aspect: biological process
Evidence codes: IEA electronic annotation

The chemical reactions and pathways involving CDP, cytidine (5'-)diphosphate.

Genes annotated directly (2):
- B9J08_004601: acts upstream of or within, IEA
- B9J08_004965: acts upstream of or within, IEA

Identifier: GO:0046704
Synonyms: CDP metabolism
Parent terms: is a pyrimidine ribonucleoside diphosphate metabolic process; is a pyrimidine ribonucleotide metabolic process
